Gene list: Orbital separation excessive
Species: Homo sapiens
Database: Enrichr library DisGeNET
Set type: genes associated with a disease
Resource: https://www.disgenet.org

Genes (367):
A2ML1, ABCC9, ACOX1, ACTB, ACTG1, ACY1, ADAMTS3, ADGRG6, ADK, AFF4, AGA, AHDC1, AKT1, AKT3, ALDH18A1, ALDH6A1, ALG1, ALG13, ALG9, ALX1, ALX3, ALX4, AMER1, ANKH, ANKRD11,
ANTXR1, AP4S1, APC, APC2, ARID1B, ASXL1, ASXL2, ATP6V0A2, ATP6V1A, ATP6V1E1, ATRX, AUTS2, AVP, B3GAT3, B3GLCT, B9D1, B9D2, BCL11B, BGN, BMP2, BMPER, BRAF, BRPF1, BUB1B, C12orf57,
CASK, CBL, CC2D2A, CCBE1, CCDC22, CCND2, CDCA7, CDH1, CDH11, CDK13, CEP120, CEP290, CHD4, CHRNA1, CHRND, CHRNG, CHST14, CHST3, CIT, CNTN1, COL11A1, COL11A2, COL1A1, COL27A1, COL2A1,
COL3A1, COL5A1, COLEC10, COLEC11, COX7B, CPLANE1, CPLX1, CSNK2A1, CSPP1, CTBP1, CTNND1, CTNND2, DCHS1, DDR2, DDX59, DEAF1, DHCR7, DLX4, DNMT3B, DOCK6, DOK7, DPH1, DPM1, DVL1, DVL3,
EBF3, EED, EFEMP2, EFNB1, EHMT1, EIF2AK3, ELN, EPG5, ERF, ERMARD, ESCO2, EXT2, EZH2, FAM111A, FAM20C, FAT4, FBLN5, FBN1, FGD1, FGF10, FGF20, FGFR1, FGFR2, FGFR3, FGFRL1,
FH, FIBP, FIG4, FLCN, FLI1, FLII, FLNA, FLNB, FOXC1, FOXP1, FRAS1, FREM1, FREM2, FUCA1, FZD2, GATAD2B, GBA1, GJA1, GK, GLB1, GLE1, GLI3, GNE, GPC3, GPC4,
GREB1L, GRIP1, HBA1, HBA2, HELLS, HERC1, HMGA2, HNRNPH2, HNRNPU, HRAS, HSD17B4, IL1RAPL1, INPPL1, INSR, IQSEC2, IRX5, ITGA3, ITGA8, JAG1, KAT6B, KATNIP, KCNH1, KCNJ2, KIAA0753, KIF7,
KLHL7, KMT2A, KRAS, LBR, LEMD3, LETM1, LIG4, LMNA, LRP2, LRP4, LRP5, LRPPRC, LRRC8A, LTBP4, LZTR1, MAF, MAN1B1, MAP2K1, MAP2K2, MAP3K7, MASP1, MCTP2, MED12, MED13L, MED25,
MEF2C, MEGF8, MID1, MKS1, MLLT1, MMP2, MOCS1, MOCS2, MTOR, MUSK, MYH3, MYOD1, NALCN, NELFA, NF1, NFIX, NKX3-2, NOTCH2, NOTCH3, NRAS, NSD1, NSD2, NSUN2, NXN, OFD1,
PACS1, PAFAH1B1, PALB2, PAX2, PAX3, PDE4D, PDHX, PEPD, PEX1, PEX2, PEX3, PEX5, PEX6, PGAP3, PHGDH, PIEZO2, PIGA, PIGL, PIGN, PIGO, PIK3CA, PIK3R2, POLR1A, POR, PPP1CB,
PPP2R1A, PPP2R5D, PRKAR1A, PSAT1, PTCH1, PTCH2, PTDSS1, PTEN, PTH1R, PTPN11, PTRH2, PYCR1, RAF1, RAI1, RAPSN, RASA2, RB1, RECQL4, RET, RIT1, RLIM, RMRP, ROR2, RPGRIP1, RPGRIP1L,
RPL35A, RPL5, RPS19, RPS6KA3, RPS7, RRAS, RSPRY1, RUNX2, SALL4, SEC23A, SEC24D, SEMA5A, SETBP1, SETD2, SH3PXD2B, SHOC2, SHROOM4, SIN3A, SKI, SKIC2, SKIC3, SLC12A6, SLC25A24, SLC26A2, SLC29A3,
SLC2A10, SMAD3, SMAD4, SMCHD1, SMG9, SMO, SMS, SNAP29, SOS1, SOS2, SOST, SOX9, SPART, SPECC1L, SPINT2, SPRED1, SRD5A3, STAMBP, STAT3, SUFU, SUZ12, TAPT1, TBCD, TBCE, TBL1XR1,
TBR1, TBX1, TBX15, TCTN2, TCTN3, TFAP2A, TFAP2B, TGFB3, TGFBR1, TGFBR2, THRA, TMCO1, TMEM107, TMEM216, TMEM231, TMEM237, TMEM67, TRAPPC9, TRIM37, TUBB, TWIST1, TWIST2, TXNL4A, UMPS, VAC14,
VSX1, WAC, WASHC5, WDPCP, WDR35, WDR73, WNT5A, XYLT2, YWHAE, ZBTB18, ZBTB24, ZIC1, ZIC3, ZMPSTE24, ZMYND11, ZNF592, ZSWIM6
